Organism: Mus musculus
Source: miEAA, miRBase Seed family mature

microRNAs (1):
mmu-miR-7230-3p

microRNA set: UGAGUUG
